microRNA set: GO0010572 positive regulation of platelet activation
Species: Mus musculus
Database: miEAA, miRWalk GO mature

microRNAs (5):
mmu-let-7e mmu-miR-362-5p mmu-miR-425-5p mmu-miR-17-5p mmu-let-7e-5p
